Organism: Homo sapiens
Source: DSigDB
Evidence: text mining of abstracts

Genes named with it (2):
- DDR2 (discoidin domain receptor tyrosine kinase 2): PMID 22146228, 22146228, 20496261, 20930041, 20930041, 21544895
- KDR (kinase insert domain receptor): PMID 22146228, 22146228, 20496261, 21544895, 20127563

Compound: Cabozantinib
